Halobacillus andaensis: curated Gene Ontology annotations
Source: UniProt-GOA
Evidence codes: EXP inferred from experiment

plasma membrane (cellular component, GO:0005886)
- A0A1W5X0D5 (Sodium-lithium/proton antiporter): located in, EXP PMID:28374790
